Organism: Homo sapiens
Source: Enrichr library GTEx Tissues V8 2023
Set type: genes expressed above or below average in a tissue or tissue sample
Resource: https://gtexportal.org/home/

Up-regulated or higher (100):
ADAM11, ADAM22, AKAIN1, ALS2, ARHGEF33, BARHL2, BSPH1, CA8, CACNA1A, CACNA1G, CALN1, CAMK4, CAMKK2, CARMIL3, CBLN1, CBLN3, CCDC175, CECR2, CELSR3, CHD7, CKMT1B, CLK4, CLVS2, CNPY1, COL27A1,
CPLX4, DISP2, EN2, EPB41, FAT2, FGF17, FUT9, GLCE, GNG13, GPR137C, GRID2, GRID2IP, GRIK2, GRIN2C, GRM1, GRM4, IGLON5, KCNC1, KCNK9, KLHL3, LHX1, MDGA1, MEGF11, MMP24, MTCL1,
MTCL2, MYT1, NBPF20, OTX2, PAX6, PCLO, PKD1, PLEKHD1, PPFIA4, PPIP5K1, PPP1R17, PRR35, PRSS51, PTPRR, PVALB, RNF112, SBK1, SCN2A, SHF, SKOR1, SLC1A6, SLC22A31, SLC35F4, SLC6A7, SRGAP2,
SRRM3, SRRM4, ST8SIA5, STRC, STXBP5L, SYT2, TENM1, TFAP2E, TMC2, TMEM145, TMEM178A, TMEM266, TRIM67, TRIM9, TRPM3, UNC80, WSCD2, XKR7, ZFYVE28, ZIC2, ZIC3, ZIC4, ZIC5, ZNF382, ZP2

Gene set: Brain - Cerebellum Male 40-49
